Organism: Caenorhabditis elegans
Source: Alliance of Genome Resources disease annotations
Evidence codes: IEA electronic annotation

Associated genes (1):
- ift-74 (Intraflagellar transport protein 74 homolog): implicated via orthology, IEA based on IFT74 (Hsa)

Disease: Bardet-Biedl syndrome 22
A Bardet-Biedl syndrome that is retinitis pigmentosa, obesity, polydactyly, hypogonadism, and intellectual disability has material basis in compound heterozygous or homozygous mutation in the IFT74 gene on chromosome 9p21.
Identifier: DOID:0081011
Synonyms: BBS22
Parent terms: is a Bardet-Biedl syndrome
